# diabetics

Organism: Homo sapiens
Source: Harmonizome dataset GeneRIF Biological Term Annotations
Set type: biological term
Association: gene-biological term associations from literature-supported statements describing functions of genes
Measurement: association by literature curation

Genes (101):
IL1B ABCC8 APOA5 LEP F3 NFKB1 ICAM1 NOS3 CTSL THBS1 PDE3B CCL2 PON1 PSMD9 IL1RN PTGS2 PGF GCGR HP EPO ACE GCK AGER PIK3R1 HLA-DQA1
ITGAM CST3 RHOA CXCL8 HAVCR1 IL6 SCARB1 MCAM LCN2 GCG CRP PPARG RBP4 NPPB BCL2 SOD2 SLC2A2 KCNQ1 GCKR IL10 IL18 SDC1 HLA-B TFPI BCHE
LPL ALDH2 HLA-DQB1 RETN BAX FBLN1 HLA-A ITGB3 GPT HFE CASP3 MOK KCNH2 VCAM1 GSTT1 HNF4A ADIPOQ VDR UCP2 ATP1A1 ATP4B HBA1 SELENOP INSR DPP4
TRB VEGFA GSTM1 IGFBP3 CTLA4 FLT1 IL12B SLC22A1 INS ITGA2B MMP3 SIRT1 MTHFR TNF IAPP PTPRN MMP9 GSTP1 ATP1A2 SLC47A1 F7 TLR2 TLR4 LPA KCNE1
APOE
